# aortic valve stenosis

Organism: Saccharomyces cerevisiae S288C
Source: Alliance of Genome Resources disease annotations
Evidence codes: IEA electronic annotation

An aortic valve disease that is characterized by narrowing of the heart's aortic valve opening.

Associated genes (9):
- ERR3 (phosphopyruvate hydratase ERR3): marker via orthology, IEA based on Eno3 (Rno)
- HSP60 (chaperone ATPase HSP60): marker via orthology, IEA based on HSPD1 (Hsa)
- CNA1 (calcineurin catalytic subunit A): implicated via orthology, IEA based on PPP3CB (Hsa)
- ENO2 (phosphopyruvate hydratase ENO2): marker via orthology, IEA based on Eno3 (Rno)
- ERR2 (phosphopyruvate hydratase ERR2): marker via orthology, IEA based on Eno3 (Rno)
- PTP1 (tyrosine protein phosphatase PTP1): marker via orthology, IEA based on PTPN1 (Hsa)
- CMP2 (calcineurin catalytic subunit A): implicated via orthology, IEA based on PPP3CB (Hsa)
- ERR1 (phosphopyruvate hydratase ERR1): marker via orthology, IEA based on Eno3 (Rno)
- ENO1 (phosphopyruvate hydratase ENO1): marker via orthology, IEA based on Eno3 (Rno)

Further genes annotated to more specific terms (39):
AAC1, AAC3, ACT1, AIP1, ATG8, BUD23, CCH1, CIT1, CIT2, CIT3, CMD1, COA6, COX12, COX15, HMX1, LRG1, MLC1, MLC2, MYO1, NMA1, NMA2, NOP2, NPP1, NPP2, PET191,
PET9, RAS1, RAS2, RCM1, SCO1, SDH4, SNF4, TIF3, TPM1, TRM5, TRZ1, VPS30, YFR006W, YNR064C

Identifier: DOID:1712
Synonyms: aortic stenoses; aortic stenosis; aortic valve stenoses; AS; rheumatic aortic stenosis; rheumatic aortic valve stenosis
Parent terms: is a aortic valve disease; is a Ventricular Outflow Obstruction
Child terms with annotated genes: supravalvular aortic stenosis (4); subvalvular aortic stenosis (33); Calcification of Aortic Valve (2)
